Set: PMC6547541-13059 2019 1713 MOESM2 ESM.xlsx-Eig DN-Unnamed 70
Species: Homo sapiens
Database: Enrichr library Rummagene signatures
Study: PMC6547541
Set type: gene sets mined from supplementary tables of open-access papers
Resource: https://rummagene.com/

Labelled down (18):
- PRR15 (proline rich 15)
- SHANK2 (SH3 and multiple ankyrin repeat domains 2)
- SMAD1 (SMAD family member 1)
- SMARCD2 (SWI/SNF related BAF chromatin remodeling complex subunit D2)
- SMO (smoothened, frizzled class receptor)
- SP100 (SP100 nuclear body protein)
- SPRY1 (sprouty RTK signaling antagonist 1)
- TCF3 (transcription factor 3)
- TJP1 (tight junction protein 1)
- TNFRSF10A (TNF receptor superfamily member 10a)
- TNFRSF10B (TNF receptor superfamily member 10b)
- TNFRSF10C (TNF receptor superfamily member 10c)
- TNFRSF10D (TNF receptor superfamily member 10d)
- TP53I11 (tumor protein p53 inducible protein 11)
- TPD52L1 (TPD52 like 1)
- TRAF4 (TNF receptor associated factor 4)
- WDR77 (WD repeat domain 77)
- ZBTB16 (zinc finger and BTB domain containing 16)
